Actinic keratosis
Homo sapiens, DisGeNET, all sources

UMLS: C0022602
Class: Neoplastic Process

Score 0.1 to 0.3 (2):
- TP53 (tumor protein p53)
- XPA (XPA, DNA damage recognition and repair factor)

Score below 0.1, mostly text-mined (134):
- CDKN2A (cyclin dependent kinase inhibitor 2A)
- BCL2 (BCL2 apoptosis regulator)
- MAL (mal, T cell differentiation protein (MAL blood group))
- PTGS2 (prostaglandin-endoperoxide synthase 2)
- AK1 (adenylate kinase 1)
- HRAS (HRas proto-oncogene, GTPase)
- H3P10 (H3 histone pseudogene 10)
- AK4 (adenylate kinase 4)
- BRAF (B-Raf proto-oncogene, serine/threonine kinase)
- EGFR (epidermal growth factor receptor)
- GSTM1 (glutathione S-transferase mu 1)
- H2AX (H2A.X variant histone)
- TNC (tenascin C)
- INPP5A (inositol polyphosphate-5-phosphatase A)
- SMAD4 (SMAD family member 4)
- MC1R (melanocortin 1 receptor)
- PPARA (peroxisome proliferator activated receptor alpha)
- MAPK1 (mitogen-activated protein kinase 1)
- VDR (vitamin D receptor)
- CCL27 (C-C motif chemokine ligand 27)
- CD274 (CD274 molecule)
- AK3 (adenylate kinase 3)
- FOXP3 (forkhead box P3)
- TLR7 (toll like receptor 7)
- AHR (aryl hydrocarbon receptor)
- AK2 (adenylate kinase 2)
- FASLG (Fas ligand)
- AQP3 (aquaporin 3 (Gill blood group))
- AR (androgen receptor)
- CFB (complement factor B)
- CD40LG (CD40 ligand)
- CDK4 (cyclin dependent kinase 4)
- CDKN1A (cyclin dependent kinase inhibitor 1A)
- CDKN2B (cyclin dependent kinase inhibitor 2B)
- CKS1B (CDC28 protein kinase regulatory subunit 1B)
- COL17A1 (collagen type XVII alpha 1 chain)
- CLDN7 (claudin 7)
- CRK (CRK proto-oncogene, adaptor protein)
- MAPK14 (mitogen-activated protein kinase 14)
- CSE1L (chromosome segregation 1 like)
- CTNND1 (catenin delta 1)
- CYP24A1 (cytochrome P450 family 24 subfamily A member 1)
- TYMP (thymidine phosphorylase)
- EGF (epidermal growth factor)
- ERCC1 (ERCC excision repair 1, endonuclease non-catalytic subunit)
- FAP (fibroblast activation protein alpha)
- FGFR3 (fibroblast growth factor receptor 3)
- FHL1 (four and a half LIM domains 1)
- FLG (filaggrin)
- MLANA (melan-A)
- GHR (growth hormone receptor)
- CFH (complement factor H)
- HK2 (hexokinase 2)
- HOXC4 (homeobox C4)
- IRF4 (interferon regulatory factor 4)
- ITGB4 (integrin subunit beta 4)
- IVL (involucrin)
- KRT16 (keratin 16)
- KRT17 (keratin 17)
- LBR (lamin B receptor)
- LIG4 (DNA ligase 4)
- LMNA (lamin A/C)
- MCM2 (minichromosome maintenance complex component 2)
- MKI67 (marker of proliferation Ki-67)
- MMP1 (matrix metallopeptidase 1)
- MMP2 (matrix metallopeptidase 2)
- MMP3 (matrix metallopeptidase 3)
- MMP12 (matrix metallopeptidase 12)
- CD200 (CD200 molecule)
- MSH2 (mutS homolog 2)
- MT-CO2 (mitochondrially encoded cytochrome c oxidase II)
- MMUT (methylmalonyl-CoA mutase)
- MYC (MYC proto-oncogene, bHLH transcription factor)
- CLDN11 (claudin 11)
- PEBP1 (phosphatidylethanolamine binding protein 1)
- PCNA (proliferating cell nuclear antigen)
- PI3 (peptidase inhibitor 3)
- PIK3CA (phosphatidylinositol-4,5-bisphosphate 3-kinase catalytic subunit alpha)
- PLD2 (phospholipase D2)
- PLXNA2 (plexin A2)
- PPP5C (protein phosphatase 5 catalytic subunit)
- PPT1 (palmitoyl-protein thioesterase 1)
- PRKCA (protein kinase C alpha)
- PRKCB (protein kinase C beta)
- MAPK3 (mitogen-activated protein kinase 3)
- RPE65 (retinoid isomerohydrolase RPE65)
- SDHD (succinate dehydrogenase complex subunit D)
- SLC2A1 (solute carrier family 2 member 1)
- SMARCA2 (SWI/SNF related BAF chromatin remodeling complex subunit ATPase 2)
- SST (somatostatin)
- SSTR1 (somatostatin receptor 1)
- SSTR2 (somatostatin receptor 2)
- STAT3 (signal transducer and activator of transcription 3)
- TAC1 (tachykinin precursor 1)
- TLR4 (toll like receptor 4)
- TNF (tumor necrosis factor)
- TP53BP1 (tumor protein p53 binding protein 1)
- TYR (tyrosinase)
- VIM (vimentin)
- XPC (XPC complex subunit, DNA damage recognition and repair factor)
- AIMP2 (aminoacyl tRNA synthetase complex interacting multifunctional protein 2)
- TNFSF10 (TNF superfamily member 10)
- CLDN1 (claudin 1)
- PTTG1 (PTTG1 regulator of sister chromatid separation, securin)
- RPS6KA5 (ribosomal protein S6 kinase A5)
- GRAP2 (GRB2 related adaptor protein 2)
- AIM2 (absent in melanoma 2)
- BCAR1 (BCAR1 scaffold protein, Cas family member)
- SCO2 (synthesis of cytochrome C oxidase 2)
- ABCB6 (ATP binding cassette subfamily B member 6 (LAN blood group))
- ZMPSTE24 (zinc metallopeptidase STE24)
- AHSA1 (activator of HSP90 ATPase activity 1)
- SIRT1 (sirtuin 1)
- PART1 (prostate androgen-regulated transcript 1)
- RNF19A (ring finger protein 19A, RBR E3 ubiquitin protein ligase)
- POLDIP2 (DNA polymerase delta interacting protein 2)
- PDCD4 (programmed cell death 4)
- HPLH1 (hemophagocytic lymphohistiocytosis 1)
- TLR8 (toll like receptor 8)
- MIB1 (MIB E3 ubiquitin protein ligase 1)
- UBA5 (ubiquitin like modifier activating enzyme 5)
- TXNDC5 (thioredoxin domain containing 5)
- KNSTRN (kinetochore localized astrin (SPAG5) binding protein)
- PRRT2 (proline rich transmembrane protein 2)
- SLC24A4 (solute carrier family 24 member 4)
- KRT72 (keratin 72)
- TMC8 (transmembrane channel like 8)
- ENDOV (endonuclease V)
- SMIM10L2A (small integral membrane protein 10 like 2A)
- MIR204 (microRNA 204)
- MIR31 (microRNA 31)
- SMIM10L2B (small integral membrane protein 10 like 2B)
- TMX2-CTNND1 (TMX2-CTNND1 readthrough (NMD candidate))
- MTCO2P12 (MT-CO2 pseudogene 12)
